# superoxide dismutase copper chaperone activity

Organism: Gallus gallus
Source: Gene Ontology annotations
Aspect: molecular function
Evidence codes: IBA biological aspect of ancestor; IEA electronic annotation

A copper chaperone activity that specifically delivers copper to the Cu-Zn superoxide dismutase, to activate superoxide dismutase activity.

Genes annotated directly (3):
- ATP7A (ATPase, Cu++ transporting, alpha polypeptide): enables, IEA
- CCS (copper chaperone for superoxide dismutase): enables, IBA
- PARK7 (Parkinsonism associated deglycase): enables, IEA

Identifier: GO:0016532
Synonyms: superoxide dismutase copper carrier activity
Parent terms: is a copper chaperone activity
